regulation of DNA recombination (GO:0000018)
Caenorhabditis elegans, WormEnrichr library GO Biological Process GeneRIF

Set type: genes linked to the term through PubMed papers that mention both

Genes (23):
smc-6, rtel-1, cdc-25.2, jmjd-5, rad-51, pch-2, smc-5, ufd-2, hpl-2, rfs-1, dpy-26, smcl-1, dpy-27, him-6, lem-3, mpk-1, helq-1, jmjd-1.1, par-3, cdc-42, lin-23, dpy-28, kin-18
